microRNA set: UAGGGUA
Species: Arabidopsis thaliana
Database: miEAA, miRBase Seed family mature

microRNAs (1):
- ath-miR5629
